Organism: Arabidopsis thaliana
Source: Gene Ontology annotations
Aspect: biological process
Evidence codes: IBA biological aspect of ancestor; IEA electronic annotation

Genes annotated directly (3):
- AT2G40360 (Transducin/WD40 repeat-like superfamily protein): involved in, IBA; IEA
- AT5G14520 (pescadillo-like protein): involved in, IBA; IEA
- AT5G15550 (Transducin/WD40 repeat-like superfamily protein): involved in, IEA

Genes annotated directly: involved in, IBA (16):
AT1G23280 AT1G72270 AT1G77030 AT1G80750 AT2G01250 AT2G44120 AT3G13580 AT3G18600 AT3G23620 AT4G25730 AT4G28820 AT5G06360 AT5G48240 AT5G65900 EMB2788 PPAN

Genes annotated directly: involved in, IEA; IBA (4):
- AT2G39390 (Ribosomal L29 family protein)
- AT3G09500 (Ribosomal L29 family protein)
- AT3G55170 (Ribosomal L29 family protein)
- AT5G02610 (Ribosomal L29 family protein)

Further genes annotated to more specific terms (4):
AT1G15250 AT1G52300 AT3G16080 AT5G11010

GO term: maturation of LSU-rRNA from tricistronic rRNA transcript (SSU-rRNA, 5.8S rRNA, LSU-rRNA)
Any process involved in the maturation of a precursor Large SubUnit (LSU) ribosomal RNA (rRNA) molecule into a mature LSU-rRNA molecule from the pre-rRNA molecule originally produced as a tricistronic rRNA transcript that contains the Small Subunit (SSU) rRNA, 5.8S rRNA, and Large Subunit (LSU) in that order from 5' to 3' along the primary transcript.
Identifier: GO:0000463
Parent terms: is a maturation of LSU-rRNA
Child terms with annotated genes: cleavage in ITS2 between 5.8S rRNA and LSU-rRNA of tricistronic rRNA transcript (SSU-rRNA, 5.8S rRNA, LSU-rRNA) (4)
